microvillus (GO:0005902)
Homo sapiens, miEAA, GO Annotations indirect mature

microRNAs (753):
hsa-let-7a-5p, hsa-let-7b-5p, hsa-let-7c-5p, hsa-let-7d-5p, hsa-let-7e-5p, hsa-let-7f-5p, hsa-let-7g-5p, hsa-let-7i-5p, hsa-miR-1-3p, hsa-miR-101-3p, hsa-miR-103a-2-5p, hsa-miR-106a-3p, hsa-miR-106a-5p, hsa-miR-106b-5p, hsa-miR-10a-3p, hsa-miR-1178-3p, hsa-miR-1180-3p, hsa-miR-1207-5p, hsa-miR-122-5p, hsa-miR-1224-3p, hsa-miR-1224-5p, hsa-miR-1225-3p, hsa-miR-1226-5p, hsa-miR-1228-3p, hsa-miR-1233-3p,
hsa-miR-1234-3p, hsa-miR-1236-3p, hsa-miR-1236-5p, hsa-miR-1237-3p, hsa-miR-1237-5p, hsa-miR-124-3p, hsa-miR-1244, hsa-miR-1247-3p, hsa-miR-1248, hsa-miR-1249-5p, hsa-miR-1251-3p, hsa-miR-1257, hsa-miR-125b-5p, hsa-miR-126-3p, hsa-miR-126-5p, hsa-miR-1273h-3p, hsa-miR-1277-5p, hsa-miR-1279, hsa-miR-128-3p, hsa-miR-1282, hsa-miR-1287-5p, hsa-miR-1289, hsa-miR-129-1-3p, hsa-miR-129-2-3p, hsa-miR-129-5p,
hsa-miR-1294, hsa-miR-1304-3p, hsa-miR-1306-5p, hsa-miR-1307-3p, hsa-miR-130a-3p, hsa-miR-130a-5p, hsa-miR-130b-3p, hsa-miR-130b-5p, hsa-miR-1321, hsa-miR-1323, hsa-miR-133a-3p, hsa-miR-133a-5p, hsa-miR-133b, hsa-miR-1343-5p, hsa-miR-136-5p, hsa-miR-137-3p, hsa-miR-139-5p, hsa-miR-142-3p, hsa-miR-143-3p, hsa-miR-144-3p, hsa-miR-145-3p, hsa-miR-145-5p, hsa-miR-146a-5p, hsa-miR-1470, hsa-miR-149-3p,
hsa-miR-149-5p, hsa-miR-150-5p, hsa-miR-151a-5p, hsa-miR-151b, hsa-miR-155-5p, hsa-miR-15a-3p, hsa-miR-15b-5p, hsa-miR-16-5p, hsa-miR-17-3p, hsa-miR-17-5p, hsa-miR-181a-2-3p, hsa-miR-181a-5p, hsa-miR-181b-2-3p, hsa-miR-181b-3p, hsa-miR-181b-5p, hsa-miR-181c-5p, hsa-miR-181d-5p, hsa-miR-1827, hsa-miR-183-3p, hsa-miR-183-5p, hsa-miR-184, hsa-miR-185-3p, hsa-miR-185-5p, hsa-miR-186-3p, hsa-miR-186-5p,
hsa-miR-188-5p, hsa-miR-18a-3p, hsa-miR-18a-5p, hsa-miR-1908-5p, hsa-miR-1909-3p, hsa-miR-190a-3p, hsa-miR-1910-3p, hsa-miR-1910-5p, hsa-miR-1913, hsa-miR-1914-3p, hsa-miR-1914-5p, hsa-miR-1915-3p, hsa-miR-192-3p, hsa-miR-192-5p, hsa-miR-193b-3p, hsa-miR-193b-5p, hsa-miR-196a-5p, hsa-miR-196b-5p, hsa-miR-197-5p, hsa-miR-199a-3p, hsa-miR-199a-5p, hsa-miR-19a-3p, hsa-miR-19b-3p, hsa-miR-200a-3p, hsa-miR-200b-3p,
hsa-miR-200b-5p, hsa-miR-200c-3p, hsa-miR-202-3p, hsa-miR-203a-5p, hsa-miR-204-3p, hsa-miR-204-5p, hsa-miR-205-5p, hsa-miR-2054, hsa-miR-20a-5p, hsa-miR-20b-5p, hsa-miR-21-5p, hsa-miR-211-3p, hsa-miR-211-5p, hsa-miR-2110, hsa-miR-2115-5p, hsa-miR-2116-3p, hsa-miR-2116-5p, hsa-miR-212-5p, hsa-miR-214-3p, hsa-miR-215-5p, hsa-miR-216a-3p, hsa-miR-216a-5p, hsa-miR-218-5p, hsa-miR-219b-3p, hsa-miR-22-5p,
hsa-miR-221-3p, hsa-miR-222-3p, hsa-miR-224-3p, hsa-miR-2276-3p, hsa-miR-2355-3p, hsa-miR-23a-3p, hsa-miR-23a-5p, hsa-miR-23b-3p, hsa-miR-23b-5p, hsa-miR-23c, hsa-miR-24-3p, hsa-miR-2467-3p, hsa-miR-2467-5p, hsa-miR-25-3p, hsa-miR-26a-5p, hsa-miR-27a-3p, hsa-miR-27b-3p, hsa-miR-2861, hsa-miR-299-3p, hsa-miR-29a-3p, hsa-miR-29b-1-5p, hsa-miR-29b-3p, hsa-miR-29c-3p, hsa-miR-301a-3p, hsa-miR-301b-3p,
hsa-miR-302a-3p, hsa-miR-302b-3p, hsa-miR-302b-5p, hsa-miR-302c-3p, hsa-miR-302d-3p, hsa-miR-302d-5p, hsa-miR-302e, hsa-miR-302f, hsa-miR-3065-5p, hsa-miR-30a-5p, hsa-miR-30b-3p, hsa-miR-30b-5p, hsa-miR-31-5p, hsa-miR-3116, hsa-miR-3121-5p, hsa-miR-3126-5p, hsa-miR-3127-3p, hsa-miR-3127-5p, hsa-miR-3132, hsa-miR-3135b, hsa-miR-3144-5p, hsa-miR-3145-5p, hsa-miR-3148, hsa-miR-3150a-3p, hsa-miR-3150b-3p,
hsa-miR-3151-5p, hsa-miR-3156-5p, hsa-miR-3157-5p, hsa-miR-3159, hsa-miR-3163, hsa-miR-3165, hsa-miR-3170, hsa-miR-3174, hsa-miR-3175, hsa-miR-3179, hsa-miR-3180, hsa-miR-3180-3p, hsa-miR-3180-5p, hsa-miR-3183, hsa-miR-3184-5p, hsa-miR-3185, hsa-miR-3189-3p, hsa-miR-3191-3p, hsa-miR-3191-5p, hsa-miR-3194-3p, hsa-miR-3196, hsa-miR-3198, hsa-miR-32-5p, hsa-miR-3202, hsa-miR-320a-3p,
hsa-miR-324-3p, hsa-miR-324-5p, hsa-miR-326, hsa-miR-328-3p, hsa-miR-328-5p, hsa-miR-329-3p, hsa-miR-330-3p, hsa-miR-330-5p, hsa-miR-331-3p, hsa-miR-335-3p, hsa-miR-335-5p, hsa-miR-337-3p, hsa-miR-338-3p, hsa-miR-33b-3p, hsa-miR-345-3p, hsa-miR-34a-5p, hsa-miR-3529-5p, hsa-miR-3606-3p, hsa-miR-3609, hsa-miR-3612, hsa-miR-3619-5p, hsa-miR-362-3p, hsa-miR-3622a-3p, hsa-miR-3622b-3p, hsa-miR-3622b-5p,
hsa-miR-363-3p, hsa-miR-363-5p, hsa-miR-3646, hsa-miR-3652, hsa-miR-3660, hsa-miR-3662, hsa-miR-3663-3p, hsa-miR-3666, hsa-miR-3667-3p, hsa-miR-3677-5p, hsa-miR-3678-3p, hsa-miR-3680-5p, hsa-miR-3681-3p, hsa-miR-3689d, hsa-miR-3691-3p, hsa-miR-3691-5p, hsa-miR-3692-5p, hsa-miR-371a-3p, hsa-miR-371b-3p, hsa-miR-372-3p, hsa-miR-373-3p, hsa-miR-374a-5p, hsa-miR-377-5p, hsa-miR-378a-5p, hsa-miR-379-5p,
hsa-miR-383-5p, hsa-miR-3915, hsa-miR-3919, hsa-miR-3928-3p, hsa-miR-3929, hsa-miR-3934-3p, hsa-miR-3934-5p, hsa-miR-3940-5p, hsa-miR-3941, hsa-miR-3977, hsa-miR-409-3p, hsa-miR-422a, hsa-miR-423-5p, hsa-miR-4252, hsa-miR-4257, hsa-miR-4262, hsa-miR-4264, hsa-miR-4265, hsa-miR-4268, hsa-miR-4269, hsa-miR-4270, hsa-miR-4273, hsa-miR-4276, hsa-miR-4283, hsa-miR-4284,
hsa-miR-4286, hsa-miR-4287, hsa-miR-429, hsa-miR-4290, hsa-miR-4294, hsa-miR-4295, hsa-miR-4296, hsa-miR-4300, hsa-miR-4309, hsa-miR-4322, hsa-miR-4420, hsa-miR-4421, hsa-miR-4424, hsa-miR-4430, hsa-miR-4433a-3p, hsa-miR-4433b-3p, hsa-miR-4433b-5p, hsa-miR-4435, hsa-miR-4438, hsa-miR-4441, hsa-miR-4444, hsa-miR-4446-3p, hsa-miR-4447, hsa-miR-4448, hsa-miR-4452,
hsa-miR-4458, hsa-miR-4469, hsa-miR-4472, hsa-miR-4476, hsa-miR-4478, hsa-miR-4488, hsa-miR-4489, hsa-miR-4492, hsa-miR-4498, hsa-miR-4500, hsa-miR-4505, hsa-miR-4507, hsa-miR-4509, hsa-miR-450a-2-3p, hsa-miR-4510, hsa-miR-4514, hsa-miR-4524a-3p, hsa-miR-4524b-3p, hsa-miR-4526, hsa-miR-4529-5p, hsa-miR-4530, hsa-miR-4533, hsa-miR-4534, hsa-miR-4536-5p, hsa-miR-4537,
hsa-miR-454-3p, hsa-miR-455-3p, hsa-miR-4633-3p, hsa-miR-4638-5p, hsa-miR-4642, hsa-miR-4646-3p, hsa-miR-4646-5p, hsa-miR-4649-3p, hsa-miR-4652-5p, hsa-miR-4656, hsa-miR-4666b, hsa-miR-4667-3p, hsa-miR-4668-5p, hsa-miR-4673, hsa-miR-4677-5p, hsa-miR-4681, hsa-miR-4683, hsa-miR-4685-3p, hsa-miR-4685-5p, hsa-miR-4687-5p, hsa-miR-4689, hsa-miR-4691-3p, hsa-miR-4692, hsa-miR-4697-5p, hsa-miR-4698,
hsa-miR-4699-5p, hsa-miR-4703-3p, hsa-miR-4705, hsa-miR-4706, hsa-miR-4707-3p, hsa-miR-4707-5p, hsa-miR-4708-5p, hsa-miR-4713-5p, hsa-miR-4714-3p, hsa-miR-4716-3p, hsa-miR-4722-5p, hsa-miR-4723-3p, hsa-miR-4725-5p, hsa-miR-4726-3p, hsa-miR-4728-5p, hsa-miR-4731-5p, hsa-miR-4735-5p, hsa-miR-4736, hsa-miR-4739, hsa-miR-4740-3p, hsa-miR-4742-5p, hsa-miR-4744, hsa-miR-4746-3p, hsa-miR-4747-5p, hsa-miR-4749-5p,
hsa-miR-4753-3p, hsa-miR-4756-5p, hsa-miR-4757-5p, hsa-miR-4763-3p, hsa-miR-4763-5p, hsa-miR-4764-3p, hsa-miR-4765, hsa-miR-4766-5p, hsa-miR-4768-3p, hsa-miR-4768-5p, hsa-miR-4770, hsa-miR-4772-3p, hsa-miR-4772-5p, hsa-miR-4775, hsa-miR-4776-3p, hsa-miR-4779, hsa-miR-4784, hsa-miR-4793-5p, hsa-miR-4794, hsa-miR-4795-5p, hsa-miR-4796-3p, hsa-miR-4797-5p, hsa-miR-4798-3p, hsa-miR-4799-5p, hsa-miR-4802-3p,
hsa-miR-4804-5p, hsa-miR-485-5p, hsa-miR-487b-5p, hsa-miR-493-3p, hsa-miR-498-5p, hsa-miR-499a-3p, hsa-miR-499b-3p, hsa-miR-5001-3p, hsa-miR-5001-5p, hsa-miR-5007-3p, hsa-miR-5007-5p, hsa-miR-5008-5p, hsa-miR-500a-3p, hsa-miR-501-3p, hsa-miR-5011-5p, hsa-miR-502-3p, hsa-miR-504-3p, hsa-miR-506-5p, hsa-miR-508-5p, hsa-miR-5088-3p, hsa-miR-5088-5p, hsa-miR-5089-5p, hsa-miR-5092, hsa-miR-510-3p, hsa-miR-512-3p,
hsa-miR-513a-3p, hsa-miR-513c-3p, hsa-miR-513c-5p, hsa-miR-514a-3p, hsa-miR-514b-3p, hsa-miR-514b-5p, hsa-miR-515-3p, hsa-miR-515-5p, hsa-miR-518c-5p, hsa-miR-5190, hsa-miR-5193, hsa-miR-5194, hsa-miR-5196-3p, hsa-miR-5196-5p, hsa-miR-519a-3p, hsa-miR-519b-3p, hsa-miR-519c-3p, hsa-miR-519d-3p, hsa-miR-519d-5p, hsa-miR-519e-3p, hsa-miR-519e-5p, hsa-miR-520a-3p, hsa-miR-520a-5p, hsa-miR-520b-3p, hsa-miR-520c-3p,
hsa-miR-520d-3p, hsa-miR-520e-3p, hsa-miR-520f-3p, hsa-miR-520f-5p, hsa-miR-520g-3p, hsa-miR-520h, hsa-miR-522-3p, hsa-miR-525-5p, hsa-miR-526b-3p, hsa-miR-526b-5p, hsa-miR-532-3p, hsa-miR-539-5p, hsa-miR-545-5p, hsa-miR-548ae-3p, hsa-miR-548ah-3p, hsa-miR-548ah-5p, hsa-miR-548aj-3p, hsa-miR-548am-3p, hsa-miR-548aq-3p, hsa-miR-548az-5p, hsa-miR-548e-5p, hsa-miR-548j-3p, hsa-miR-548o-3p, hsa-miR-548t-5p, hsa-miR-548x-3p,
hsa-miR-552-3p, hsa-miR-552-5p, hsa-miR-556-3p, hsa-miR-5580-3p, hsa-miR-5584-5p, hsa-miR-5589-3p, hsa-miR-5589-5p, hsa-miR-5591-5p, hsa-miR-561-3p, hsa-miR-5683, hsa-miR-5691, hsa-miR-5694, hsa-miR-5695, hsa-miR-5696, hsa-miR-5699-3p, hsa-miR-570-3p, hsa-miR-5702, hsa-miR-574-3p, hsa-miR-574-5p, hsa-miR-577, hsa-miR-5787, hsa-miR-579-3p, hsa-miR-580-3p, hsa-miR-582-3p, hsa-miR-582-5p,
hsa-miR-583, hsa-miR-590-3p, hsa-miR-590-5p, hsa-miR-592, hsa-miR-593-3p, hsa-miR-595, hsa-miR-597-5p, hsa-miR-603, hsa-miR-6071, hsa-miR-6073, hsa-miR-6074, hsa-miR-608, hsa-miR-6085, hsa-miR-6086, hsa-miR-6088, hsa-miR-609, hsa-miR-6127, hsa-miR-6129, hsa-miR-6130, hsa-miR-6133, hsa-miR-6134, hsa-miR-615-3p, hsa-miR-615-5p, hsa-miR-619-5p, hsa-miR-625-5p,
hsa-miR-626, hsa-miR-629-3p, hsa-miR-633, hsa-miR-636, hsa-miR-638, hsa-miR-642a-3p, hsa-miR-642b-3p, hsa-miR-6499-3p, hsa-miR-650, hsa-miR-6500-5p, hsa-miR-6501-3p, hsa-miR-6504-3p, hsa-miR-6506-5p, hsa-miR-6509-3p, hsa-miR-651-3p, hsa-miR-6511a-3p, hsa-miR-6511a-5p, hsa-miR-6511b-3p, hsa-miR-6514-5p, hsa-miR-6515-3p, hsa-miR-6516-5p, hsa-miR-661, hsa-miR-663a, hsa-miR-664a-5p, hsa-miR-664b-3p,
hsa-miR-664b-5p, hsa-miR-665, hsa-miR-6715a-3p, hsa-miR-6715b-3p, hsa-miR-6715b-5p, hsa-miR-6716-5p, hsa-miR-6719-3p, hsa-miR-6721-5p, hsa-miR-6722-3p, hsa-miR-6722-5p, hsa-miR-6726-5p, hsa-miR-6729-3p, hsa-miR-6730-3p, hsa-miR-6731-5p, hsa-miR-6734-3p, hsa-miR-6734-5p, hsa-miR-6738-5p, hsa-miR-6739-3p, hsa-miR-6741-3p, hsa-miR-6742-5p, hsa-miR-6744-3p, hsa-miR-6745, hsa-miR-6746-3p, hsa-miR-6746-5p, hsa-miR-6747-3p,
hsa-miR-6748-3p, hsa-miR-6748-5p, hsa-miR-6749-3p, hsa-miR-675-5p, hsa-miR-6750-3p, hsa-miR-6754-5p, hsa-miR-6755-3p, hsa-miR-6755-5p, hsa-miR-6756-3p, hsa-miR-6756-5p, hsa-miR-6758-3p, hsa-miR-676-3p, hsa-miR-6763-5p, hsa-miR-6764-3p, hsa-miR-6764-5p, hsa-miR-6765-3p, hsa-miR-6766-5p, hsa-miR-6769b-3p, hsa-miR-6770-5p, hsa-miR-6772-3p, hsa-miR-6778-3p, hsa-miR-6779-3p, hsa-miR-6780a-3p, hsa-miR-6780b-3p, hsa-miR-6782-3p,
hsa-miR-6783-5p, hsa-miR-6784-3p, hsa-miR-6785-5p, hsa-miR-6787-5p, hsa-miR-6791-3p, hsa-miR-6792-5p, hsa-miR-6794-5p, hsa-miR-6795-3p, hsa-miR-6796-5p, hsa-miR-6797-5p, hsa-miR-6798-5p, hsa-miR-6800-3p, hsa-miR-6800-5p, hsa-miR-6801-5p, hsa-miR-6802-3p, hsa-miR-6802-5p, hsa-miR-6804-3p, hsa-miR-6804-5p, hsa-miR-6805-3p, hsa-miR-6805-5p, hsa-miR-6807-5p, hsa-miR-6808-5p, hsa-miR-6809-3p, hsa-miR-6810-5p, hsa-miR-6813-3p,
hsa-miR-6813-5p, hsa-miR-6816-5p, hsa-miR-6817-3p, hsa-miR-6818-3p, hsa-miR-6818-5p, hsa-miR-6822-3p, hsa-miR-6824-3p, hsa-miR-6824-5p, hsa-miR-6825-5p, hsa-miR-6826-3p, hsa-miR-6827-5p, hsa-miR-6828-3p, hsa-miR-6829-3p, hsa-miR-6830-5p, hsa-miR-6832-3p, hsa-miR-6833-3p, hsa-miR-6834-5p, hsa-miR-6837-5p, hsa-miR-6839-3p, hsa-miR-6840-3p, hsa-miR-6844, hsa-miR-6845-3p, hsa-miR-6846-5p, hsa-miR-6848-5p, hsa-miR-6849-3p,
hsa-miR-6851-5p, hsa-miR-6855-5p, hsa-miR-6856-3p, hsa-miR-6857-5p, hsa-miR-6858-5p, hsa-miR-6862-3p, hsa-miR-6866-3p, hsa-miR-6867-3p, hsa-miR-6867-5p, hsa-miR-6868-3p, hsa-miR-6872-3p, hsa-miR-6873-3p, hsa-miR-6875-5p, hsa-miR-6876-3p, hsa-miR-6876-5p, hsa-miR-6878-3p, hsa-miR-6880-5p, hsa-miR-6881-3p, hsa-miR-6882-3p, hsa-miR-6882-5p, hsa-miR-6883-5p, hsa-miR-6884-5p, hsa-miR-6885-3p, hsa-miR-6887-3p, hsa-miR-6888-5p,
hsa-miR-6890-3p, hsa-miR-6892-3p, hsa-miR-6893-5p, hsa-miR-6894-3p, hsa-miR-6895-3p, hsa-miR-708-5p, hsa-miR-7106-5p, hsa-miR-7107-5p, hsa-miR-7110-3p, hsa-miR-7113-3p, hsa-miR-7113-5p, hsa-miR-7150, hsa-miR-7151-3p, hsa-miR-7155-5p, hsa-miR-7156-5p, hsa-miR-7159-5p, hsa-miR-7160-5p, hsa-miR-7162-3p, hsa-miR-744-5p, hsa-miR-760, hsa-miR-761, hsa-miR-762, hsa-miR-764, hsa-miR-765, hsa-miR-766-3p,
hsa-miR-766-5p, hsa-miR-7847-3p, hsa-miR-7852-3p, hsa-miR-8055, hsa-miR-8065, hsa-miR-8070, hsa-miR-8071, hsa-miR-8082, hsa-miR-8085, hsa-miR-8485, hsa-miR-873-5p, hsa-miR-877-3p, hsa-miR-9-5p, hsa-miR-920, hsa-miR-921, hsa-miR-924, hsa-miR-92a-2-5p, hsa-miR-92a-3p, hsa-miR-92b-3p, hsa-miR-93-3p, hsa-miR-93-5p, hsa-miR-939-3p, hsa-miR-939-5p, hsa-miR-940, hsa-miR-942-3p,
hsa-miR-9500, hsa-miR-96-3p, hsa-miR-98-5p
